glutathione dehydrogenase (ascorbate) activity
Xenopus tropicalis, Gene Ontology annotations

Catalysis of the reaction: dehydroascorbate + 2 glutathione = L-ascorbate + glutathione disulfide.

Identifier: GO:0045174
Synonyms: dehydroascorbate reductase activity
Parent terms: is a glutathione disulfide oxidoreductase activity; is a antioxidant activity; is a oxidoreductase activity, acting on a sulfur group of donors, quinone or similar compound as acceptor
Aspect: molecular function
Evidence codes: IBA biological aspect of ancestor; IEA electronic annotation

Genes annotated directly (5):
- clic1 (chloride intracellular channel 1): enables, IEA
- gsto1 (glutathione S-transferase omega 1): enables, IEA; IBA
- gsto2 (glutathione S-transferase omega 2): enables, IEA; IBA
- LOC100498331 (glutathione S-transferase omega-1): enables, IEA
- tlr12 (toll-like receptor 12): enables, IBA
